Organism: Homo sapiens
Source: ChEA3 tissue library, brain
Content: genes co-expressed with the factor in samples of this tissue

Co-expressed genes (300):
BTF3P15 KPRP FBXO48 FCN1 HYAL1 GTF2IP7 ARL11 KCNA7 ATP8B3 F2RL3 TNFRSF9 TMEM236 TCF23 NECTIN4 TMEM105 RP5-1000K24.2 HSD17B2 PDE6A CTCFL FYB2 PPP2R2DP1 ZNF665 RP11-307A17.2 PRRG4 GGT6
ANKS4B ANKRD10 AMD1P4 LSM12 TP53 LY9 RP11-44F14.1 IL12RB1 SACK1F TRIM73 PKD1L2 H4C10P MZB1 MOCOS KCNK6 CASP14 AC024067.1 ANKLE1 SLC30A2 ZNF814 SCIN RP1-76C18.1 CATSPERB TMEM154 PINLYP
RP11-676F20.2 CABP4 KRT18P5 GALR1 ACSM2A C5AR2 LDHC HCAR1 EPPIN SH2D3A AL365202.1 RP11-333E13.4 APELA LRRC74B RAD52 WFDC1 NANOG NUDT19 CFAP107 NCMAP LILRA2 UGT1A1 AC003005.4 MEFV TOB1
RP11-568K15.1 ZNF16 CNOT9 DUOX2 E2F6P1 RP11-153M7.3 CCL28 C16orf54 CYP1A2 ADGRE2 NIBAN3 LDHAL6CP AC073065.3 G6PC1 PNLIPRP1 SPIB SPATA21 ATP6V0D2 RP1-217P22.2 RDH16 ILF2 SLC25A45 CRX GSDMA TLCD2
MDS2 LINC02898 SPC24 TRA2A DENND2C IARS2P1 ZNF969P SLC5A1 PRKY LYL1 IAH1 AP003068.18 ZNF286A FCAR CIROZ CCDC142 GSG1 OCLN RP11-515E23.1 TMEM170A IYD NLRP12 XRRA1 PSMB5 LECT2
ADGRF1 STMND1 IKZF3 IQGAP3 SNX29P2 AC144530.1 C6orf132 DYNAP GIPR XKR5 INSL6 MCM3 LGSN VWA5B1 UGT2A1 HES2 MYO1F THRAP3 PRAM1 FAM110D RP11-15G8.1 NUGGC IL21R COLEC11 ST8SIA6
ANAPC15 CTC-359D24.3 EFCAB3 RP11-286N22.8 RP11-229P13.2 SPN RP11-546B8.1 OR7D2 ZNF99 TPRXL SLFN12L AC016712.1 WNT5B C1orf56 PTGIR SULT2A1 C2CD4A LIX1 CASP2 TMEM98 RFX2 RNF125 EYA3 MIA2 FAM221A
CCDC200 PLIN5 DNAJB7 RAE1 RP4-635E18.9 SRGAP1 MRPS17P1 CSNK1A1 FFAR2 ACOXL MIOX CTD-2206N4.4 RP11-10O17.1 CTC-543D15.1 SHISAL2A RP11-490K7.4 ACSM2B SLC34A2 RPL7 IFIT6P NPFFR1 CPN2 ZNF286B LAT2 CKS2
CCDC38 MTPAP LRRC57 PPP6R3 SCUBE3 PTPN7 KLRD1 PCDHGA1 SLC22A25 PARP15 KLK10 STRN3 ARHGAP15 LRRC34 VAV1 MR1 NOX5 CGAS TMEM184A CA6 AC156455.2 EEF1A1P6 ADNP ADH4 UBTFL2
MIER1 PROSER3 SLIRP-OT1 SUCLG2P4 PPIE TMSB15A IL2RA MEIOC SMYD4 CHP2 SLC9A4 CA5A ZNF835 CYP4F8 VENTXP4 DFFA AP1S3 CLN3 KCTD19 LBR TNFAIP8 SKA1 ZMYND19P1 FCRL2 AC111200.2
MORN3 ZNF793 PNPLA1 ZNF684 PIGR RP11-749H20.3 P2RX4 TMEM40 ZNF544 USHBP1 CASP10 YTHDF2 CRACR2A RANP1 GABPB2 ZBTB3 ACTR3C CATSPERG TRIM72 HELB RP5-882O7.1 BSND SINHCAF POTEC PSMB6
CLCN3P1 ZBTB8B DAAM1 RP11-386I23.1 ASB4 PRDX2 AL049794.1 PRND ASZ1 RNF135 CLLU1 KLHL6 SIGLEC11 GPR4 PRDM7 GCSAML ZC3H11D RHBG RP11-597G23.1 PAAF1 KCNJ14 KCTD18 C2orf78 RP11-147I3.1 RP11-428G5.7

Transcription factor: ZNF526 (zinc finger protein 526)
